Transcription factor: IRF9 (interferon regulatory factor 9)
Species: Homo sapiens
Database: ChEA3 tissue library, pancreas
Content: genes co-expressed with the factor in samples of this tissue

Co-expressed genes (300):
SHFL, HSH2D, LGALS9, DHX58, IRF7, GSDMD, HLA-F, RIPK3, STXBP2, UBA7, PML, OGFR, LIME1, TRADD, RASSF7, ACBD4, GRK2, CNKSR1, RTEL1-TNFRSF6B, RNF31, SPSB3, SHROOM1, PHYKPL, STING1, ARFRP1,
RECQL5, AP1G2, HEXD, SYTL1, HDAC7, RHBDF2, RBCK1, PRKD2, ELMO3, TMEM175, DENND6B, DHRS1, POLD4, ARRDC1, MYO15B, YPEL3, SAP25, ARAP3, INF2, NEK8, LPCAT4, EPS8L2, SHARPIN, POLM, AGAP9,
TCIRG1, XAF1, PACS2, PARP10, RHOT2, TMEM259, PTK6, UNC13D, PSD4, SH2D3A, TMC6, ATG16L2, PNPLA2, BCL3, MMP25, ZNF276, RP4-583P15.15, LMNTD2, GSDMB, TMEM184A, PRSS22, PNKP, OAS1, ARHGAP27, ALOX5,
ZGPAT, CAPN10, SIRT7, CTDSP1, FBXL8, ZMIZ2, CCDC57, TSC2, MICALL2, SH3GLB2, DTX2, SP100, PNKD, ANKRD13D, PCED1A, HELZ2, CPT1B, RARA, VPS28, FASTK, FCHSD1, LRCH4, ARHGEF1, DGKQ, SBNO2,
ABCA7, SLX1A, ABTB1, TNFRSF14, HLA-J, MLKL, PARP12, LAT, HDAC10, SYMPK, STAT6, CENPT, SCRN2, OSBPL7, NAPRT, UCKL1, ZBTB7A, HGS, C1orf159, PLXNA3, ENGASE, WDR90, DGLUCY, ATG4B, FHIP2B,
PLEKHM1P1, LCAT, MZF1, AGAP4, DNM2, RNPEPL1, EXD3, EML3, DUS1L, LGALS3BP, SSH3, CHKB, NLRC5, MROH1, LLGL2, SH2B1, TAFAZZIN, VPS9D1, TMCO4, AGAP5, DMWD, TEPSIN, SLC23A3, ARFGAP1, D2HGDH,
SGSM3, RP11-514P8.6, EXOC3L4, SAMD10, CCDC24, APBB3, TNFRSF25, MAPK8IP3, TMEM198B, NPEPL1, CHKB-CPT1B, ABHD17A, LPIN3, CICP14, TMEM234, CCDC9, FER1L4, PFKL, MTMR9LP, PHKG2, INTS11, ZFTRAF1, PIGQ, PROSER3, DGKA,
WBP1, CYBC1, MROH6, LRRC56, IKBKB, CALCOCO1, HLA-K, FAM193B, TBC1D17, PPP1R16A, DENND3, NOD1, CDK18, MVP, MAN2C1, TAPBPL, UBALD1, TRIM56, MIGA2, PSMB9, MIB2, MC1R, GDPD3, TNK2, RABGGTA,
SDR39U1, MST1R, FAAH, JMJD7-PLA2G4B, SH3GL1P3, TRPM4, SPPL2B, CBLC, MRI1, EHBP1L1, DNASE1, ARHGEF16, RNF207, FUT6, DNASE1L2, IRF3, AGER, MFNG, NPDC1, TMPRSS4, PAPLN, CCDC142, MAMDC4, DTX2P1, SLC8B1,
BRICD5, RRAS, ALKBH6, APBA3, SLC67A1, NPIPB3, AMDHD2, ELF3, IL17RC, LRRC14, TMC4, AC093838.4, KMT5C, SP110, AGAP6, ECHDC2, CLK2, ANO8, PILRB, MLLT6, FZR1, IDUA, RABEP2, RARG, PNPLA7,
RAB40C, NRBP2, LMF1, MED25, TEKTIP1, MED15, PYROXD2, CDK10, TTLL3, ANKS3, TUBGCP6, SIN3B, LMF2, TMPRSS3, STX4, PDLIM7, MX2, DMPK, HLA-DMA, TNFSF13, SP140L, PLK3, SIPA1, CACNB1, DOCK6,
SLC75A1, SLC12A9, NOXA1, RP11-383F6.1, TRABD, STK25, CABP4, MAU2, PCED1B, RFNG, RP11-274B21.3, ALS2CL, DIP2A, TBX6, LRSAM1, TYMP, ROGDI, CLASRP, TYK2, ASL, RDH13, DGKZ, TRIM47, CRIP2, KIFC2
